# PKCE/PRKCE

Organism: Homo sapiens
Source: PTMsigDB
Category: kinase substrate sites curated by PhosphoSitePlus

Substrates and sites (42):
- ADAM17 (ADAM metallopeptidase domain 17): T735
- ADAP1 (ArfGAP with dual PH domains 1): T276; S87
- ALDH2 (aldehyde dehydrogenase 2 family member): T429; T202; S296
- ATF2 (activating transcription factor 2): T52
- AURKB (aurora kinase B): S227
- BAD (BCL2 associated agonist of cell death): S99; S75; S118
- CHAT (choline O-acetyltransferase): S440; S476
- CORO1B (coronin 1B): S2
- CREB1 (cAMP responsive element binding protein 1): S119
- CTNND1 (catenin delta 1): S268
- EGFR (epidermal growth factor receptor): T678
- FGFR1 (fibroblast growth factor receptor 1): S779
- GJA1 (gap junction protein alpha 1): S368
- GLS (glutaminase): S314
- GNAI2 (G protein subunit alpha i2): S144; S302; S44
- IKBKB (inhibitor of nuclear factor kappa B kinase subunit beta): S177
- IQGAP1 (IQ motif containing GTPase activating protein 1): S1443
- ITGB1 (integrin subunit beta 1): T789; T788
- KCNK3 (potassium two pore domain channel subfamily K member 3): T383
- KEAP1 (kelch like ECH associated protein 1): S602; S599
- KIR3DL1 (killer cell immunoglobulin like receptor, three Ig domains and long cytoplasmic tail 1): S415
- KRT18 (keratin 18): S53
- MAPT (microtubule associated protein tau): S352; S324; S293; S258
- MCU (mitochondrial calcium uniporter): S92
- MET (MET proto-oncogene, receptor tyrosine kinase): S985
- MIIP (migration and invasion inhibitory protein): S303
- NANOG (Nanog homeobox): T200; S135; S79; T78; T280
- NREP (neuronal regeneration related protein): S59
- OCLN (occludin): T404; T403
- PPP1R14A (protein phosphatase 1 regulatory inhibitor subunit 14A): T38
- PRKCE (protein kinase C epsilon): S316; S234; S729; S368
- PRKD1 (protein kinase D1): S738; S742
- PRKD2 (protein kinase D2): S706; S710; S876
- RAB11A (RAB11A, member RAS oncogene family): S177
- RAB5A (RAB5A, member RAS oncogene family): T7
- RPS6KB2 (ribosomal protein S6 kinase B2): S473
- SLC6A2 (solute carrier family 6 member 2): S259
- STAT3 (signal transducer and activator of transcription 3): S727
- TICAM2 (TIR domain containing adaptor molecule 2): S16
- TNNI3 (troponin I3, cardiac type): S44
- UGT1A7 (UDP glucuronosyltransferase family 1 member A7): S432
- XIAP (X-linked inhibitor of apoptosis): S87
